TUBA1A-19796622
Mus musculus, Enrichr library ESCAPE

Study: PMID:19796622
Set type: gene sets from embryonic stem cell studies: binding targets, perturbation responses, interactions and screen hits
Resource: http://www.maayanlab.net/ESCAPE/

Up-regulated or higher (304):
Akap3, Acta1, Ptprtos, Scel, Abca13, Gpr62, 4930546K05Rik, Or10a5, Rnf151, Vmn2r53, Ccpg1, Trpm6, Ulbp3, Irf2, A630014C17Rik, Abo, Zeb2os, Krt23, Myl7, C330004P14Rik, Neurl3, Or3a10, Obox6, Themis, 1700101C01Rik,
Cdh11, 1700108N06Rik, E130116L18Rik, Nmrk2, Afap1l2, Ldlrad4, Jaml, BC039966, Ttyh2, Tspan2os, Uba7, Jazf1, B830008J18RIK, 4930519F16Rik, Bmp10, Gvin1, 4930426D05Rik, Lce1i, Foxa2, Plekhs1, Ptchd1, Baalc, Nlrp4e, Srgn, BC049352,
Ciita, Lrfn2, Fbln7, Daam2, Mecom, Ifi211, Hoxa9, Tead1, Rpe65, Mansc4, Hbb-bh1, Tnfrsf11b, Itgb8, Fgf20, Casp12, Fxyd2, Grm5, AI593442, Snord15a, Rnasel, BC017647, Anapc2, Rnf180, Mcc, 2010016I18Rik,
Chad, Erc2, Scn3a, Cubn, Tfec, Hspb7, 9530091C08Rik, Or7e178, Otor, Cmbl, Dleu7, LOC674794, Trim29, Or6b13, Wfikkn2, Kctd8, Chdh, Airn, 1700110K17Rik, Dyrk4, Sh3kbp1, Adipoq, Prtn3, Cyp4f14, 7630403G23Rik,
Ifng, B3gat2, 5830433I10Rik, Rgs20, Myadml2, Vmn1r239-ps, Ube2l6, Or2y14, Armh1, Slc8a1, 4921511C10Rik, Zfand5, Hand2, Elf4, Speg, Htr3a, 4930578N18Rik, Or1n1, Fut9, Hmx3, Pten, Or51i2, A630044M17Rik, Lrrc31, Or2a5,
Spi1, Fbxw16, Uroc1, Npr3, Tac2, Lingo4, A830008E24Rik, 6330444E15Rik, Ppfia2, Or5d40, Scgn, Or13c7e, Gm4166, Ypel4, Il17rb, Nme2, St6galnac5, Krtap19-3, 2810403D21Rik, Ccl9, 9430065F17Rik, Slc22a4, 2310065F04Rik, Acp4, Prrx1,
Or52a20, Mageh1, Ephx3, Mt4, Saa2, Ube4bos1, Or10ak11, Zfp87, Fcmr, Or4q3, Aoc3, Ggt5, Mustn1, Fxyd5, Klhl24, Bloc1s6os, Xist, Prokr1, Rprm, Cyp1b1, Colgalt2, Tmem132d, 1700027J07Rik, Ube2u, Gpr17,
Lrp5, Or51ab3, Gpr85, Ms4a5, Esm1, Igkv8-31, Krt79, Tcp10c, Sult1c2, Actg-ps1, Nxph1, Rtl5, 4930414N08Rik, Acot5, Or4c105, Mir100hg, Tinagl1, Cd79a, Cym, Lmx1a, Gimap1, Eqtn, Taar8b, Il24, Alox12,
A430033K04Rik, Ston1, Flg2, Ankk1, Sgcg, Dkk1, Flrt1, Cxcl10, Ppp1r42, Gpr21, Ms4a2, Nostrin, Rgs3, Smim30, Tnmd, Cxcl5, Lrrn3, Fga, Cldn34c1, 2810403G07Rik, 5330434G04Rik, C1qtnf2, Igsf23, Wnt3a, Pcdhb12,
Glyat, Spint5, Ddn, Lrrk1, 9430078K24Rik, Csta1, Vmn1r24, Pdzd7, Sprr2a1, Cox6a2, Ccdc190, Kis2, Fbxw14, Clic3, Jrkl, 2310043L19Rik, Nmu, Mcmdc2, 4921511I17Rik, B230323A14Rik, Tas1r2, Smim1, 4833419G08Rik, Ly86, Fam209,
Zfp518a, Gcnt3, Hkdc1, Cdhr5, Defb30, Vmn1r185, Map2, Cd53, Or4c124, A730020M07Rik, Svopl, Upk3a, Vax2os, Klb, Adm2, Helt, Slco1a5, Gata6, Nherf4, Dlx1as, Scg5, Chit1, C81272, Lgi1, Ppp3r2,
Myot, Gpr139, Cxcl13, Xkr4, Trpm3, Ltc4s, Kcng1, Fam181a, Zfpm2, Frem3, Nfe2l3, Prm2, Anks1b, Or2r3, Mkrn2os, Irag1, Sgca, Hsd17b3, 1700052I22Rik, Or4c116, Guca2a, Hoxc10, Cyp2a5, Foxf2, Tmem35a,
Klhl29, Grid2, Lmo7, Shbg

Down-regulated or lower (347):
0610005C13Rik, 1110059G10Rik, 1500015L24Rik, 1600029I14Rik, 1700006J14Rik, 1700016D18Rik, 1700017M07Rik, 1700028I16Rik, 1700030M09Rik, 1700038P13Rik, 1700057H21Rik, 1700093J21Rik, 1700111E14Rik, 1700121N20Rik, 1810034E14Rik, 1810053B23Rik, 2200001K16Rik, 3110099E03Rik, 3830403N18Rik, 4921516A02Rik, 4921533I20Rik, 4930405N21Rik, 4930421P07Rik, 4930429H19Rik, 4930430O22Rik,
4930433N12Rik, 4930447J18Rik, 4930458A03Rik, 4930484I04Rik, 4930515G16Rik, 4930555A03Rik, 4930579K21, 4933414I15Rik, 5031438A03Rik, 5330439M10Rik, 5730414N17Rik, 5730419F03Rik, 6720468P15Rik, 7530416G11Rik, 8430423G03Rik, 9330162012Rik, 9430024C03Rik, 9930038B18Rik, A130015J22Rik, A330035P11Rik, A330048O09Rik, A730098A19Rik, Abca3, Abcb11, Abcb5,
Adgrg4, AF067063, Agxt, Alox15, Alox8, Alx1, Ankrd42, Anxa10, Ap1s2, Apol7b, Arhgef38, Arpin, Art4, Atoh7, Atp8b5, B230119M05Rik, B230209E15Rik, B230344G16Rik, B230362B09Rik, B930082K07Rik, B930099G20, BC006965, BC021767, BC035947, BC037156,
Btg1c, C030014I23Rik, C230088H06Rik, C330022C24Rik, C530005A16Rik, C730014E05Rik, C77681, C81452, Cacna1c, Cadps2, Catsperb, Ccdc3, Ccer1, Ccl12, Ccl19, Cdh12, Cdk5r2, Chadl, Cldn20, Cldn23, Clec4a3, Cntn5, Col5a2, Colec11, Comp,
Cplx2, Creb3l3, Crisp1, Cryaa, Cts6, Cux2, Cwh43, Cylc2, Cyp2b23, Cyp2c54, Cyp2t4, Cyp4a30b, D17Ertd165e, D18Ertd613e, D730003K21Rik, D830014E11Rik, D830050J10Rik, Dclk1, Defb13, Dido1, Dlg2, Dlx1, Dmgdh, Dnajb8, Dock2,
Drc1, Drc11l, Drd4, Dtd1, Duox2, Duoxa2, Duxf3, E330010L02Rik, E330034G19Rik, Efcab8, EG639418, EG640613, Ephb1, Erv3, Etohi8, Eya2, F830210D05Rik, Fabp4, Fam135b, Fam221b, Fev, Fezf2, Flt4, Fnbp4, Folr2,
Fstl5, G630064G18Rik, Gabra1, Gata3un, Gdpd2, Gjd2, GM1354, Gm16478, Gm4761, Gm4793, Gm5084, Gm5142, Gm5301, Gm5475, Gm6480, GM6617, Gm6754, Gm6985, GM787, Gm7898, GM799, Gm8149, Gngt1, Grb14, Gtf2a1l,
Gucy1b1, Gucy2d, H2al1m, Hapln1, Hgd, Hoxc9, Hrk, Hspa8, Htr1f, Ifna16, Igh-V3660, Igkv4-63, Igkv4-69, Il36b, Insl5, Iqcf3, Itga11, Itih3, Kcna6, Kcnh6, Kcnmb2, Kcnq1, Kcnt1, Khdc1a, Kirrel1,
Klhl41, Krt27, Krt34, Krtap21-1, Krtap4-13, Lcor, LOC545174, Lsamp, Majin, Mdh1b, Mfsd6, Mgat5b, Mgll, Mical2, Mnx1, Mocs2, Mpp4, Mroh4, Ms4a4b, Muc5ac, Mucl3, Mycbp2, Mycbpap, Myh11, Myo3a,
Myoc, Myom1, Myoz3, Mypn, Nap1l5, Ndp, Nebl, Neurog2, Npvf, Nr1i3, Ntrk1, Oas1h, Odad4, Oog1, Oog4, Or10h28, Or12k8, Or13a19, Or13a24, Or1e1f, Or2ag2b, Or51k7, Or56b1b, Or5p60, Or6n2,
Or8b8, Pard3, Pcdh8, Pcdhb5, Pecam1, Pirt, Pla2g4c, Plekhn1, Plxnc1, Potefam3e, Pramel4, Prl4a1, Prph2, Prrg1, Prss29, Ptgir, Ptpru, Ptx3, Pycard, Rab9b, Rfpl4b, Rgs7, Ric3, Rimbp2, Rnf112,
Rpsa, Rtf1, Rtn4rl2, Rtp3, Sack1b, Sbk3, Sdk1, Serpinb10, Slc19a3, Slc1a2, Slc22a30, Slc49a3, Slc6a16, Slc8a2, Slco6b1, Smim45, Sorbs3, Spaca1, Spata25, Speer8-ps1, Speer9-ps1, Spock3, Sprr2g, Spz1, Srst,
Ssxb3, Stfa2, Stk32a, Stpg3, Stxbp5l, Styxl1, Tab3, Tatdn2, Tbx18, Tcp10a, Terb1, Tesmin, Tgfb3, Tktl2, Tlx1, Tmem243, Tmprss12, Trav3-4, Trim3, Trim43a, Trim43b, Trim55, Trim68, Tsga8, Ttll7,
Ttll9, Tulp1, Ube2dnl1, Ugt1a5, Uox, Usp17lc, Usp9y, Uts2, Vmn1r212, Vmn2r57, Vwde, Wfdc15a, Zbtb46, Zdhhc19, Zdhhc22, Zfp353-ps, Zfp422-ps, Zfp583, Zfp691, Zfp951, Zfp998, Znrf4
